Organism: Rattus norvegicus
Source: Gene Ontology annotations
Aspect: biological process
Evidence codes: IEA electronic annotation; ISO sequence orthology

Genes annotated directly (2):
- Actn3 (actinin alpha 3): involved in, IEA; ISO
- Mir210 (microRNA 210): involved in, ISO

GO term: positive regulation of glucose catabolic process to lactate via pyruvate
Any process that activates or increases the frequency, rate or extent of glucose catabolic process to lactate via pyruvate.
Identifier: GO:1904025
Synonyms: positive regulation of glucose fermentation to lactate via pyruvate; positive regulation of homofermentation; positive regulation of homofermentative lactate fermentation; positive regulation of homofermentative pathway; positive regulation of homolactate fermentation; positive regulation of homolactic fermentation
Parent terms: is a positive regulation of catabolic process; is a positive regulation of small molecule metabolic process; is a regulation of glucose catabolic process to lactate via pyruvate
Regulates: positively regulates pyruvate fermentation to lactate
